Set: regulation of synapse structural plasticity (GO:0051823)
Species: Drosophila melanogaster
Database: FlyEnrichr library GO Biological Process GeneRIF
Set type: genes linked to the term through PubMed papers that mention both

Genes (9):
Atg5, Fmr1, Syt4, 43510, hang, PGRP-LC, mTor, sgg, Atg7
